# Abnormal Head Shape MP:0011495

Organism: Mus musculus
Source: Enrichr library MGI Mammalian Phenotype Level 4 2024
Set type: genes associated with a phenotype
Resource: http://www.informatics.jax.org/

Genes (55):
Pcnt, Amt, Src, Ebf2, Cnnm2, Gli2, Mboat7, Grhl2, Kif1b, Fgfr2, Dzip1l, Col2a1, Hesx1, Vangl2, Nxn, Mthfd1l, Tmem132a, Pkdcc, Apaf1, Jmjd6, Ak7, Adamts6, Pign, Snx3, Gramd1b,
Ubn2, Slmap, Tmem209, Vcl, Cep135, Sufu, T, Slc35d1, Nfia, Slc25a1, Rexo1, Lrp6, Csnk2a1, Phgdh, Axin2, Zfp414, Kcnj13, Sec24b, Top2b, Disp1, Sox9, Slc10a7, Anapc15, Rbm45, Sptan1,
Pomk, Atr, Hmox1, Tmem107, Enkur
